Organism: Homo sapiens
Source: DisGeNET, all sources
Class: Anatomical Abnormality

Score 0.1 to 0.3 (8):
- BIN1 (bridging integrator 1)
- DNM2 (dynamin 2)
- MYF6 (myogenic factor 6)
- MYH7 (myosin heavy chain 7)
- RYR1 (ryanodine receptor 1)
- GNE (glucosamine (UDP-N-acetyl)-2-epimerase/N-acetylmannosamine kinase)
- BSCL2 (BSCL2 lipid droplet biogenesis associated, seipin)
- MTMR14 (myotubularin related protein 14)

Disease: Abnormality of the foot musculature
UMLS: C4025785
